GO term: sarcomere organization
Species: Sus scrofa
Database: Gene Ontology annotations
Description: The myofibril assembly process that results in the organization of muscle actomyosin into sarcomeres. The sarcomere is the repeating unit of a myofibril in a muscle cell, composed of an array of overlapping thick and thin filaments between two adjacent Z discs.
Identifier: GO:0045214
Synonyms: sarcomere alignment; sarcomere organisation
Parent terms: is a actomyosin structure organization; part of myofibril assembly
Aspect: biological process
Evidence codes: IBA biological aspect of ancestor; IEA electronic annotation; ISS sequence or structural similarity

Genes annotated directly (2):
- CAPN3 (calpain 3): involved in, ISS
- CSRP3 (cysteine and glycine rich protein 3): involved in, IBA; IEA

Genes annotated directly: involved in, IEA (9):
CASQ1, CASQ2, FLII, FLNC, KRT19, LMOD2, MYOZ1, MYPN, SIX4

Genes annotated directly: involved in, IBA (14):
CSRP1, CSRP2, KRT8, MYBPC1, MYBPC2, MYBPC3, MYBPH, MYLK3, MYOM1, MYOM2, MYOM3, MYOZ3, TNNT1, TNNT2
